# malate transmembrane transporter activity (GO:0015140)

Organism: Mus musculus
Source: miEAA, GO Annotations indirect mature

microRNAs (6):
- mmu-miR-133a-3p
- mmu-miR-1a-3p
- mmu-miR-210-3p
- mmu-miR-30e-5p
- mmu-miR-362-5p
- mmu-miR-709
